# regulation of asymmetric cell division (GO:0009786)

Organism: Drosophila melanogaster
Source: FlyEnrichr library GO Biological Process GeneRIF Predicted zscore
Set type: genes predicted for the term from their co-expression with genes already linked to it

Genes (101):
Acf ADD1 asp Atg17 Blm brat Bruce BRWD3 Capr CenG1A Chd1 chif cic cno CTCF CycE DAAM DCP2 DIP2 dlp dom E(bx) east enok fs(1)h
Fs(2)Ket fwd gig Girdin grh Gug gukh H hang hop Ino80 Jarid2 jing jvl Kdm5 kis klar kug lilli lola Lrrk mahe mask Mi-2 Mrtf
Mgtor N nej numb Nup153 Nup358 osa par-1 PDZ-GEF PlexB Polr2A pon Psi psq Ptp10D Ptp4E Ptp69D raptor RhoGEF2 rictor rin rno S scrib sdk
Sec16 seq Set8 Sfmbt shg sima Sirt1 skd Slik Sos spen sstn stau stx Taf1 Taf4 tay Tlk Tnks Top2 Ubr3 wde Wnk Wnt5 wts
zld
